PCSK5 (Homo sapiens): relations recorded in curated interaction databases

PCSK5 interacts with ADAMTSL4 (IntAct/BioGRID) [PMID 32296183]; AMH (HPRD) [PMID 8755541]; APPBP2 (IntAct/BioGRID/HPRD) [PMID 16189514]; ATN1 (IntAct/BioGRID/HPRD) [PMID 16713569]; C17orf50 (IntAct/BioGRID) [PMID 32296183]; C1orf54 (BioGRID) [PMID 33961781]; C22orf39 (IntAct/BioGRID) [PMID 32296183]; CACNA1A (IntAct/BioGRID) [PMID 21078624]; CCDC33 (BioGRID) [PMID 32296183]; CCL3 (BioGRID) [PMID 33961781]; CD160 (BioGRID) [PMID 33961781]; CDH23 (BioGRID) [PMID 33961781]; CEACAM8 (BioGRID) [PMID 33961781]; CELA3A (IntAct/BioGRID) [PMID 28514442, 33961781]; CFC1 (BioGRID) [PMID 33961781]; CLEC12B (BioGRID) [PMID 33961781]; CREB5 (IntAct/BioGRID) [PMID 32296183]; CST9L (BioGRID) [PMID 33961781]; CYSRT1 (IntAct/BioGRID) [PMID 32296183]; DBF4B (IntAct/BioGRID) [PMID 32296183]; DNAJB9 (BioGRID) [PMID 33961781]; DOCK2 (IntAct/BioGRID) [PMID 32296183]; FAM86C1P (IntAct/BioGRID) [PMID 32296183]; FARS2 (IntAct/BioGRID) [PMID 32296183]; FBXO2 (BioGRID) [PMID 33961781].
PCSK5 interacts with FRS3 (IntAct/BioGRID) [PMID 32296183]; GLRX3 (IntAct/BioGRID) [PMID 25416956]; GPHA2 (IntAct/BioGRID) [PMID 26186194, 28514442, 33961781]; GPIHBP1 (BioGRID) [PMID 33961781]; GUCD1 (IntAct/BioGRID) [PMID 32296183]; HOXA1 (IntAct/BioGRID) [PMID 32296183]; HOXB9 (IntAct/BioGRID) [PMID 32296183]; IGFL3 (BioGRID) [PMID 33961781]; IKBKG (IntAct/BioGRID) [PMID 30561431]; IL5RA (BioGRID) [PMID 33961781]; INCA1 (IntAct/BioGRID) [PMID 32296183]; INSL5 (IntAct/BioGRID) [PMID 28514442, 33961781]; ITGA6 (HPRD) [PMID 10657249]; KRTAP1-1 (IntAct/BioGRID) [PMID 32296183]; KRTAP10-3 (BioGRID) [PMID 25416956]; KRTAP10-7 (IntAct/BioGRID) [PMID 25416956]; KRTAP10-8 (IntAct/BioGRID) [PMID 25416956, 32296183]; KRTAP10-9 (IntAct/BioGRID) [PMID 32296183]; KRTAP11-1 (IntAct/BioGRID) [PMID 32296183]; KRTAP12-2 (IntAct/BioGRID) [PMID 32296183]; KRTAP13-3 (IntAct/BioGRID) [PMID 32296183]; KRTAP19-2 (IntAct/BioGRID) [PMID 32296183]; KRTAP3-1 (IntAct/BioGRID) [PMID 32296183]; KRTAP3-2 (IntAct/BioGRID) [PMID 32296183]; KRTAP4-12 (IntAct/BioGRID) [PMID 25416956].
PCSK5 interacts with KRTAP5-9 (IntAct/BioGRID) [PMID 25416956, 32296183]; LCE1D (IntAct/BioGRID) [PMID 32296183]; LCE1F (IntAct/BioGRID) [PMID 32296183]; LCE2C (IntAct/BioGRID) [PMID 32296183]; LCE3C (IntAct/BioGRID) [PMID 25416956, 32296183]; LCE3D (IntAct/BioGRID) [PMID 32296183]; LRP1 (BioGRID) [PMID 33961781]; LY6H (BioGRID) [PMID 33961781]; LY86 (BioGRID) [PMID 33961781]; LYPD1 (IntAct/BioGRID) [PMID 28514442, 33961781]; LYPD4 (IntAct/BioGRID) [PMID 28514442, 33961781]; MDFI (IntAct/BioGRID) [PMID 32296183]; MEOX2 (IntAct/BioGRID) [PMID 25416956, 32296183]; NAAA (IntAct/BioGRID) [PMID 26186194, 28514442, 33961781]; NBPF19 (BioGRID) [PMID 32296183]; NCR3 (BioGRID) [PMID 33961781]; NOTCH2NLA (IntAct/BioGRID) [PMID 25416956, 32296183]; NOTCH2NLC (IntAct) [PMID 32296183]; NR1D2 (IntAct/BioGRID) [PMID 32296183]; NR4A3 (IntAct/BioGRID) [PMID 32296183]; NUFIP2 (IntAct/BioGRID) [PMID 25416956, 32296183]; OTX1 (IntAct/BioGRID) [PMID 32296183]; PCSK6 (IntAct/BioGRID) [PMID 32296183]; PI15 (BioGRID) [PMID 33961781]; PLA2G10 (IntAct/BioGRID) [PMID 28514442, 33961781].
PCSK5 interacts with PLAUR (IntAct/BioGRID) [PMID 26186194, 28514442, 33961781]; PLSCR4 (IntAct/BioGRID) [PMID 32296183]; PMCH (HPRD) [PMID 10037747]; POU4F2 (IntAct/BioGRID) [PMID 32296183]; PRG2 (IntAct/BioGRID) [PMID 28514442, 33961781]; PRG3 (IntAct/BioGRID) [PMID 28514442, 33961781]; PTPRK (IntAct/BioGRID) [PMID 26186194, 28514442, 33961781]; PTPRM (HPRD) [PMID 8620001]; REN (HPRD) [PMID 8901832]; SDF2L1 (BioGRID) [PMID 33961781]; SHFL (IntAct/BioGRID) [PMID 32296183]; SLAMF1 (IntAct/BioGRID) [PMID 28514442]; SLURP1 (BioGRID) [PMID 33961781]; SMCP (IntAct/BioGRID) [PMID 32296183]; SPRY1 (IntAct/BioGRID) [PMID 32296183]; SPSB4 (BioGRID) [PMID 33961781]; SSC4D (BioGRID) [PMID 32296183]; ST14 (BioGRID) [PMID 33961781]; STK16 (IntAct/BioGRID) [PMID 25416956]; TANK (IntAct/BioGRID) [PMID 30561431]; TEKT4 (IntAct/BioGRID) [PMID 32296183]; TLE5 (IntAct/BioGRID) [PMID 32296183]; TNFAIP3 (IntAct/BioGRID) [PMID 30561431]; TOP3B (BioGRID) [PMID 35748872]; TRADD (IntAct/BioGRID) [PMID 30561431].
PCSK5 interacts with TRAF4 (IntAct/BioGRID) [PMID 32296183]; TRIB3 (IntAct/BioGRID) [PMID 32296183]; TRIM42 (IntAct/BioGRID) [PMID 32296183]; TRIP13 (IntAct/BioGRID) [PMID 32296183]; USP54 (IntAct/BioGRID) [PMID 32296183]; VGLL3 (IntAct/BioGRID) [PMID 32296183]; VIRMA (BioGRID) [PMID 29507755]; ZNF547 (IntAct/BioGRID) [PMID 32296183]; ZNF655 (IntAct/BioGRID) [PMID 32296183]; ZNF837 (IntAct/BioGRID) [PMID 32296183].